# Progenitor cell, Eye

Organism: Mus musculus
Source: CellMarker 2.0
Tissue: Eye
Condition: normal

Marker genes (1):
- Bmi1 (Bmi1 proto-oncogene, polycomb ring finger): experiment (PMID 29282831)

Papers: Bmi1+ Progenitor Cell Dynamics in Murine Cornea During Homeostasis and Wound Healing. Stem cells (Dayton, Ohio) 2017 (PMID 29282831)
